Organism: Homo sapiens
Source: Harmonizome dataset GO Cellular Component Annotations 2015
Set type: cellular component

Genes (214):
LEMD2, TRABD2B, ITM2B, HLA-DRB4, IRAG2, G6PC3, HSPA5, SYNJ2BP, ATP6V1G2, HM13, DHRS9, ANKLE2, SPPL2A, SELENOS, TEX261, TMEM163, PEX26, P2RX1, L2HGDH, TRABD2A, DCSTAMP, SYP, FITM2, HLA-G, CACFD1,
SPPL2C, DOLK, ELOVL6, MAN1C1, LBR, CPT1A, FKBP8, BID, CANX, TMEM43, SPPL3, LARGE1, RHBDD1, RHOT2, STIM1, ST3GAL5, CALR, HLA-E, PEX13, CSGALNACT2, HLA-DRB1, ST8SIA2, GFY, BAK1, SAMD8,
TAP2, MUL1, HLA-DQB2, P2RX2, SLC27A5, RTN2, P2RX5, CD74, P2RX3, PEX10, SLC8B1, PEX16, A4GALT, DPM3, RER1, SYS1, SGMS1, PEX2, TBL2, ACER3, COX18, RRBP1, RTN4, ERN1, HLA-DPA1,
ABCD1, HLA-F, PEX11B, MCU, OXA1L, MFF, DOLPP1, ELOVL1, VOPP1, ABCB6, SUN2, TBC1D20, UBIAD1, SPPL2B, ST3GAL2, RFNG, SLC25A17, BNIP1, HLA-DRB5, BNIP3, PIGT, HLA-DQB1, PTPMT1, ABCB9, TIMM17A,
VAMP5, TMEM11, MBOAT4, SGPL1, PEX12, SYNE4, MFNG, P2RX7, RHOT1, DGAT2, TIMM23, TECR, SLC66A1, PPOX, LFNG, ST6GALNAC2, WFS1, G6PC2, HLA-DQA2, FUNDC2, ATF6B, TAP1, DERL2, SUN1, DPM2,
ST3GAL1, G6PC1, BCAP31, ST8SIA5, BET1L, TMEM70, ST8SIA1, ST3GAL6, LRIT1, SMDT1, ST8SIA4, SARAF, MGARP, MICU1, HLA-DPB1, PKD2, CSGALNACT1, FIS1, PCSK7, ST3GAL3, MCUB, CHST12, HLA-DRB3, GDAP1, EDEM1,
PIGK, DMPK, SYPL2, P2RX6, SYNPR, RTN1, TIMM17B, PINK1, BFAR, QSOX1, EXT1, HLA-DRA, UPK2, EMC6, ENTPD4, SGMS2, ESYT1, SLC22A17, STEAP2, ST6GAL1, CLN3, UBXN8, PORCN, B4GALNT1, MCUR1,
ATF6, SSR3, MARCHF6, B3GNT1, ACER2, SLC39A13, ARMCX3, BSCL2, FITM1, PEX11A, GABRA2, COA1, PIGU, FUNDC1, DERL3, AMFR, SLC27A2, COA3, ABCB10, LEMD3, B4GALNT2, SPCS1, SYPL1, GALNT2, DERL1,
ETFDH, TAPBP, SACM1L, EIF2AK3, TOMM40, ST8SIA6, PEX3, P2RX4, PEX11G, ST3GAL4, SEC61A1, DPAGT1, ST8SIA3, ELOVL4

Gene list: integral component of organelle membrane
The component of the organelle membrane consisting of the gene products that have some part that penetrates at least one leaflet of the membrane bilayer. This component includes gene products that are buried in the bilayer with no exposure outside the bilayer. (Gene Ontology, GO_0031301)
Link: http://amigo.geneontology.org/amigo/term/GO:0031301
